DisGeNET
Organism: Homo sapiens
Source: Enrichr
Each entry lists genes associated with a disease.

ACTN4, TAGLN, TERT, MYH9, PDSS2, APOL1, TNFRSF1B (Collapsing glomerulopathy)
FAAH, POMC, PON1, GPBAR1, OPRM1, GCG (Colonic Inertia)
OPN1LW, PDE6H, GNAT2, ATF6, TEX28 (Color Blindness, Red)
CEACAM3, CEACAM7, UGT1A1, CEACAM5, PSG2, BRAF, KRAS, TYMS (Colorectal cancer recurrent)
TUBA8, KAT6B, ERMARD, ANKRD11, HCCS (Colpocephaly)
IDH1, SLC25A1, IDH2, L2HGDH, D2HGDH, EPHA3 (Combined D-2- and L-2-hydroxyglutaric aciduria)
EVC, ZIC3, GDF1, PITX2, EVC2, MMP21 (Common atrium)
EDN1, NOTCH1, NSDHL, ZIC3, APOE, REN, STRA6 (Common ventricle)
PCNA, CDKN1A, AKT1, AKT2, HSPA4, TP53, MDM2 (Common wart)
FLCN, RAI1, NSD1, SRCAP, GNE (Communication delay)
KCNJ10, TG, FOXI1, NKX2-1, SLC26A4, GH1, TSHR (Compensated hypothyroidism)
ERVK-11, ERVK-9, HFE, ERVK-19, GPT, FOXM1, PAEP (Compensated liver disease)
NCR3, NOTCH4, TNXB, HSPA1L, TAP2, C3 (Complement C3 Measurement)
PCP4, SUCLA2, CRELD1, CENPB, GATA1, TP53 (Complete Trisomy 21 Syndrome)
ESCO2, NAA10, FANCD2, FANCA, FANCC, BCOR, FANCE (Complete duplication of thumb phalanx)
CDKN1C, CSRP1, DDX1, SLC2A1, PTEN, CELSR2, PAX1 (Complex Endometrial Hyperplasia)
ATXN3, ALS2, EXOSC3, ZFYVE26, SPG11, TUBB4A (Complicated hereditary spastic paraplegia)
FCGR2A, GYPB, G6PD, IL23R, TLR9, TLR4 (Complicated malaria)
FOXP1, BCL6, IGH, ACSBG1, RAPH1, MDM2 (Composite Lymphoma)
TGFB1, CLCN7, CA2, TNFRSF11A, TCIRG1, TNFSF11, SNX10 (Compression of optic nerve)
RPGRIP1, CRB1, IMPDH1, NMNAT1, CRX, LRAT, RPE65, SPATA7 (Congenital Amaurosis of Retinal Origin)
F7, F8, PRB2, VWF, IFNL4, PRH2 (Congenital Bleeding Disorder)
PHOX2A, FRMD7, RYR1, TUBB2B, KIF16B, TUBB3, MAP1B, KIF21A (Congenital Fibrosis of the Extraocular Muscles)
HNRNPUL2-BSCL2, PPARG, ADRB3, AGPAT2, BSCL2 (Congenital Generalized Lipodystrophy Type 2)
MTMR1, MBNL1, DMPK, SIX5, BIN1, CNBP, QPCT, NKX2-5 (Congenital Myotonic Dystrophy)
AVPR2, AVP, PDE4A, PRKCA, FGF23, AQP2 (Congenital Nephrogenic Diabetes Insipidus)
ORC6, CDC45, CDT1, GMNN, CHUK, ORC1, ORC4, CDC6 (Congenital absence of external ear)
DOCK6, NOTCH1, ARHGAP31, EOGT, LMBR1, DLL4, RBPJ (Congenital absence of hand)
HRES1, SLC22A3, RAB4A, TTF1, ITK, CFTR, CHFR (Congenital absence of lung)
THMA, SHH, UCN2, PITX1, GLI3 (Congenital absence of tibia)
HOXA11, GYPA, THPO, ITGA2B, MPL, CD34 (Congenital amegakaryocytic thrombocytopenia)
BMP4, FOXC2, EYA1, FOXC1, FOXE3, PAX6, PITX2 (Congenital anomaly of anterior segment of eye)
ACAN, ATF2, COL2A1, CUL7, TGFB2, IGF1, TGFBR1 (Congenital anomaly of cartilage)
SHH, HGD, SPR, LRP4, SOST (Congenital anomaly of nose)
TBX15, SRA1, FLNB, PTPN11, SOX9 (Congenital anomaly of skeletal bone)
MIR19B1, JAG1, MIR145, TNFRSF12A, SRL, VEGFA, FOXA3 (Congenital atresia of extrahepatic bile duct)
GDF1, PIGL, FN1, GATA4, ISL1, NODAL (Congenital atresia of pulmonary valve)
ABCB7, ZNF592, GRID2, ATP2B3, CALM2, CALM3, CALM1, GRM1 (Congenital cerebellar ataxia)
MAF, SALL2, FZD5, ABCB6, ACTG1, CHD7, PAX6, CRYAA (Congenital coloboma of iris)
DOCK6, NOTCH1, ARHGAP31, EOGT, BMS1, DLL4, RBPJ (Congenital defect of skull and scalp)
